# glycogen storage disease

Organism: Homo sapiens
Source: Enrichr library OMIM Disease
Set type: genes associated with a disease
Resource: http://www.omim.org/downloads

Genes (13):
- AGL (amylo-alpha-1,6-glucosidase and 4-alpha-glucanotransferase)
- G6PC1 (glucose-6-phosphatase catalytic subunit 1)
- GAA (alpha glucosidase)
- GBE1 (1,4-alpha-glucan branching enzyme 1)
- GYS1 (glycogen synthase 1)
- GYS2 (glycogen synthase 2)
- LAMP2 (lysosome associated membrane protein 2)
- PFKM (phosphofructokinase, muscle)
- PHKG2 (phosphorylase kinase catalytic subunit gamma 2)
- PRKAG2 (protein kinase AMP-activated non-catalytic subunit gamma 2)
- PYGL (glycogen phosphorylase L)
- SLC17A3 (solute carrier family 17 member 3)
- SLC37A4 (solute carrier family 37 member 4)
